Structure: vertebra transverse process
Species: Mus musculus
Database: Alliance of Genome Resources curated wild-type expression
Identifier: EMAPA:37021
Parent terms: part of vertebra
Aspect: anatomical structure

Genes expressed here (1):
- Matn4 (matrilin 4): (TS27, immunohistochemistry) PMID:11279097
